# peri-implant disease

Organism: Homo sapiens
Source: Alliance of Genome Resources disease annotations
Evidence codes: IEA electronic annotation

A periodontal disease affecting the structures surrounding and supporting dental implants.

Associated genes (2):
- LBP (lipopolysaccharide binding protein): marker via orthology, IEA based on Lbp (Rno)
- SOD3 (superoxide dismutase 3): marker via orthology, IEA based on Sod3 (Rno)

Further genes annotated to more specific terms (3):
CCL2, BRINP3, CCR2

Identifier: DOID:0070768
Parent terms: is a periodontal disease
Child terms with annotated genes: peri-implantitis (3)
